# DNA-binding transcription factor activity (part 2 of 3)

Organism: Arabidopsis thaliana
Source: Gene Ontology annotations
Aspect: molecular function
Evidence codes: EXP inferred from experiment; IBA biological aspect of ancestor; IDA direct assay; IEA electronic annotation; IMP mutant phenotype; IPI physical interaction; ISS sequence or structural similarity; NAS non-traceable author statement; TAS traceable author statement

A transcription regulator activity that modulates transcription of gene sets via selective and non-covalent binding to a specific double-stranded genomic DNA sequence (sometimes referred to as a motif) within a cis-regulatory region. Regulatory regions include promoters (proximal and distal) and enhancers. Genes are transcriptional units, and include bacterial operons.

Genes annotated directly, continued:
- WRKY67: enables, IEA; IBA; ISS PMID:10785665; ISS PMID:11118137
- VND1: enables, ISS; IBA; ISS PMID:11118137
- WRKY40: enables, IDA PMID:16603654; IEA; IBA; ISS PMID:10785665; 1 more
- AT5G04760: enables, IBA; ISS PMID:11118137
- BBX9: enables, ISS PMID:11118137
- HB51: enables, IEA; ISS PMID:11118137
- AT2G43500: enables, IEA; ISS PMID:11118137
- AT1G20640: enables, IEA; ISS PMID:11118137
- AT5G65590: enables, IEA; IBA; ISS PMID:11118137; ISS PMID:12475498
- ANAC087 (NAC domain containing protein 87): enables, IBA; ISS PMID:11118137
- AGL99: enables, ISS PMID:12837945
- AGL65: enables, ISS PMID:11118137; ISS PMID:12837945
- BHLH92: enables, ISS PMID:11118137; ISS PMID:12679534
- AT2G15740: enables, ISS PMID:11118137
- MYB118: enables, IDA PMID:27681170
- AT1G22490: enables, ISS PMID:11118137; ISS PMID:12679534
- AT4G12240: enables, ISS PMID:11118137
- ZAT6: enables, IDA PMID:26983992; IEA; IBA; ISS PMID:11118137
- KNAT6: enables, IBA; ISS PMID:11118137
- SPL11: enables, ISS PMID:11118137
- STH: enables, ISS PMID:11118137
- ZFP1: enables, ISS PMID:11118137
- NF-YB10: enables, ISS PMID:11118137
- AGL28: enables, ISS PMID:11118137; ISS PMID:12837945
- AGL44: enables, IEA; ISS PMID:11118137; ISS PMID:12837945; ISS PMID:9430595
- NAC014 (NAC 014): enables, IBA; ISS PMID:11118137
- NAC069: enables, IBA; ISS PMID:11118137
- AIL5: enables, TAS PMID:10948255; IEA; IBA; ISS PMID:11118137
- LEP: enables, IEA; IBA; ISS PMID:11118137
- TT1: enables, TAS PMID:11782451; IEA; ISS PMID:11118137
- AT1G60340: enables, ISS PMID:11118137
- SUP: enables, IMP PMID:11943180; TAS PMID:7477325; IBA; ISS PMID:11118137
- BBX12: enables, ISS PMID:11118137
- NAC020 (NAC domain containing protein 20): enables, ISS PMID:11118137
- AT1G25550: enables, IDA PMID:29622567; IEA; IBA; ISS PMID:11118137
- PIF4: enables, IEA; IBA; ISS PMID:11118137; ISS PMID:12679534
- MYB69: enables, ISS PMID:11118137
- AGL34: enables, ISS PMID:12837945
- ABI3: enables, TAS PMID:11019812; IDA PMID:11029704; IDA PMID:21467583; IEA; 3 more
- HDG8: enables, ISS PMID:11118137
- MYB78: enables, IEA; ISS PMID:11118137
- HSL1: enables, ISS PMID:11118137
- ZFP2: enables, ISS PMID:11118137
- BZO2H3: enables, IEA; IBA; ISS PMID:11118137; ISS PMID:11906833
- NTT: enables, IEA; ISS PMID:11118137
- SRS5: enables, IDA PMID:30150309; IEA
- AT1G71200: enables, IEA; ISS PMID:11118137; ISS PMID:12679534
- ARF21: enables, ISS PMID:11118137
- MYB39: enables, IDA PMID:32246506; ISS PMID:11118137
- DAZ2: enables, ISS PMID:11118137
- NLP7: enables, IEA; ISS PMID:11118137
- ERF12: enables, TAS PMID:11487705; TAS PMID:9687012; IEA; IBA; 1 more
- NAC1: enables, TAS PMID:16359384; IBA; ISS PMID:11114891; ISS PMID:11118137
- BZIP53: enables, IDA PMID:16810321; IMP PMID:16810321; IEA; IBA; 2 more
- AT5G50915: enables, IDA PMID:33909905; IBA; ISS PMID:12679534
- WRKY31: enables, IEA; IBA; ISS PMID:10785665; ISS PMID:11118137
- MYB83: enables, ISS PMID:11118137
- Rap2.6L: enables, IEA; IBA; ISS PMID:11118137
- AT1G51120 (AP2/B3 transcription factor family protein): enables, IEA; IBA; ISS PMID:11118137
- ETC1: enables, ISS PMID:11118137
- WRKY64: enables, IEA; IBA; ISS PMID:10785665; ISS PMID:11118137
- AT5G43410: enables, IDA PMID:26038230; IEA; IBA; ISS PMID:11118137
- AT1G14600: enables, IEA; ISS PMID:11118137
- AT2G33620: enables, IDA PMID:39136690; IBA
- RR18: enables, IEA; IBA; ISS PMID:11118137
- NF-YB13: enables, ISS PMID:11118137
- MYBC1: enables, IEA; IBA; ISS PMID:11118137
- AGL29: enables, ISS PMID:11118137; ISS PMID:12837945
- DUO1: enables, IDA PMID:21285328; ISS PMID:11118137
- AT4G26030: enables, ISS PMID:11118137
- AT3G46070 (C2H2-type zinc finger family protein): enables, ISS PMID:11118137
- AT1G26790: enables, IEA; IBA; ISS PMID:11118137; ISS PMID:12475498
- AGL78 (AGAMOUS-like 78): enables, ISS PMID:12837945
- TIP: enables, IDA PMID:15629774; IBA; ISS PMID:11118137
- MYB56: enables, IDA PMID:25343985; ISS PMID:11118137
- CRF4: enables, IEA; IBA; ISS PMID:11118137
- GATA4: enables, ISS PMID:11118137
- AGL18: enables, IEA; ISS PMID:11115127; ISS PMID:11118137; ISS PMID:12837945
- BRC1: enables, IEA; IBA; ISS PMID:11118137
- NAC089: enables, IMP PMID:24675811; IBA; ISS PMID:11118137
- AHBP-1B: enables, TAS PMID:15821979; IDA PMID:17172357; IEA; IBA; 2 more
- HB-12: enables, IEA; ISS PMID:11118137
- HAT3: enables, IBA; ISS PMID:11118137
- 3xHMG-box2: enables, ISS PMID:11118137
- NF-YC10: enables, ISS PMID:11118137
- ATAF1: enables, IBA; ISS PMID:11118137
- AT5G07310: enables, IEA; IBA; ISS PMID:11118137
- NAC090: enables, IBA; ISS PMID:11118137
- AGL76: enables, ISS PMID:12837945
- WRKY58: enables, IMP PMID:17096590; IEA; IBA; ISS PMID:10785665; 1 more
- AT1G19210: enables, IEA; ISS PMID:11118137
- ETT: enables, TAS PMID:10476078; IDA PMID:25187180; ISS PMID:11118137
- ERF38: enables, IEA; ISS PMID:11118137
- PHB: enables, IEA; ISS PMID:11118137
- AT1G17520: enables, ISS PMID:11118137
- MYB96: enables, ISS PMID:11118137
- NAC086: enables, IBA; ISS PMID:11118137
- PLT1: enables, IEA; IBA; ISS PMID:11118137
- AT1G69580: enables, IEA; ISS PMID:11118137
- AT1G68810: enables, IEA; IBA; ISS PMID:11118137; ISS PMID:12679534
- TTR1: enables, IEA; IBA; ISS PMID:10785665; ISS PMID:11118137
- NAC048: enables, ISS PMID:11118137
- SHN3: enables, IDA PMID:21637781; IEA; IBA; ISS PMID:11118137
- AT3G07340: enables, IBA; ISS PMID:11118137; ISS PMID:12679534
- COL4: enables, ISS PMID:11118137
- RGL2: enables, TAS PMID:11877383; IBA; ISS PMID:11118137; ISS PMID:11877383
- BZIP27: enables, IEA; ISS PMID:11118137; ISS PMID:11906833
- NAC044: enables, IEA; ISS PMID:11118137
- SAP: enables, TAS PMID:10215627
- AT4G19630: enables, IEA; ISS PMID:11118137
- AT1G18960: enables, IBA; ISS PMID:11118137
- KNAT7: enables, IBA; ISS PMID:11118137
- AT1G76880: enables, ISS PMID:11118137
- AGL96: enables, ISS PMID:11118137; ISS PMID:12837945
- AT3G59580: enables, IEA; ISS PMID:11118137
- AT5G56840: enables, IBA; ISS PMID:11118137
- ZIM: enables, ISS PMID:11118137
- ARF23: enables, ISS PMID:11118137
- DREB1A: enables, IDA PMID:11158529; IEA; IBA; ISS PMID:11118137
- CRF5: enables, IEA; IBA; ISS PMID:11118137
- NTM1: enables, IBA; ISS PMID:11118137
- EPR1: enables, ISS PMID:11118137
- AT5G62610: enables, IBA; ISS PMID:11118137; ISS PMID:12679534
- AT3G05860: enables, ISS PMID:11118137; ISS PMID:12837945
- AT1G27050: enables, ISS PMID:11118137
- NAC025: enables, IBA; ISS PMID:11118137
- ZAP1: enables, IDA PMID:17264121; IEA; IBA; ISS PMID:10785665; 1 more
- MYB17: enables, ISS PMID:11118137
- NAC049: enables, IBA; ISS PMID:11118137
- AT5G22990: enables, ISS PMID:11118137
- RGA1: enables, TAS PMID:11449051; IDA PMID:17933900; IBA; ISS PMID:11118137
- CBF2: enables, IEA; IBA; ISS PMID:11118137
- ABF4: enables, TAS PMID:10760247; TAS PMID:11019812; IEA; ISS PMID:10636868; 2 more
- MYB31: enables, ISS PMID:11118137
- MYB1: enables, ISS PMID:11118137
- IAA15: enables, ISS PMID:11118137
- AT1G74840: enables, IBA; ISS PMID:11118137
- BZIP49: enables, IEA; ISS PMID:11118137; ISS PMID:11906833
- AT1G69570: enables, IEA; IBA; ISS PMID:11118137; ISS PMID:12475498
- HB-1: enables, ISS PMID:11118137; IEA
- AT3G22100: enables, IEA; ISS PMID:12679534
- MYB22: enables, IEA; ISS PMID:11118137
- NAC064: enables, ISS PMID:11118137
- AGL67: enables, ISS PMID:11118137; ISS PMID:12837945
- IAA16: enables, ISS PMID:11118137
- NGA1: enables, IEA; IBA; ISS PMID:11118137
- AGL51: enables, ISS PMID:12837945
- AT5G51910: enables, IEA; IBA; ISS PMID:11118137
- AT5G05790: enables, ISS PMID:11118137
- WOX5: enables, IEA; ISS PMID:11118137
- MYB305: enables, IEA; ISS PMID:11118137; ISS PMID:8893552
- ERF13: enables, TAS PMID:9687012; IEA; IBA; ISS PMID:11118137
- WRKY50: enables, IEA; IBA; ISS PMID:10785665; ISS PMID:11118137
- MYB4: enables, ISS PMID:11118137
- SPL5: enables, ISS PMID:11118137
- WRKY30: enables, IEA; IBA; ISS PMID:10785665; ISS PMID:11118137
- KNU: enables, ISS PMID:11118137
- NAC099 (NAC domain containing protein 99): enables, IEA; ISS PMID:11118137
- LEC2: enables, IDA PMID:16492731; IEA; IBA; ISS PMID:11118137; 1 more
- AT1G62975: enables, IEA; ISS PMID:12679534
- IDD4: enables, IDA PMID:24821766; IMP PMID:26494755; IBA; ISS PMID:11118137
- RRTF1: enables, IEA; IBA; ISS PMID:11118137
- RR14: enables, IEA; IBA; ISS PMID:11118137
- MYB90: enables, ISS PMID:11118137
- NAC023: enables, ISS PMID:11118137
- BZIP60: enables, IDA PMID:15781873; IEA; ISS PMID:11118137; ISS PMID:11906833
- GATA9: enables, ISS PMID:11118137
- NAC103: enables, IBA; ISS PMID:11118137
- EMB1444: enables, IEA; ISS PMID:11118137
- NAC058: enables, IBA; ISS PMID:11118137
- MYB94: enables, ISS PMID:11118137
- VAL3: enables, ISS PMID:11118137
- WRKY66: enables, IEA; IBA; ISS PMID:10785665; ISS PMID:11118137
- AT4G38070: enables, IEA; IBA; ISS PMID:11118137
- AGL31: enables, TAS PMID:11115127; IEA; ISS PMID:11118137; ISS PMID:12837945
- KNAT1: enables, IBA; ISS PMID:11118137; ISS PMID:7866029
- WRKY41: enables, IDA PMID:37622245; IEA; IBA; ISS PMID:10785665; 1 more
- HB-2: enables, IBA; ISS PMID:11118137
- AT2G22750: enables, ISS PMID:11118137; ISS PMID:12679534
- AT5G09460: enables, ISS PMID:11118137; ISS PMID:12679534
- BBX21 (salt tolerance homolog2): enables, ISS PMID:11118137
- AT3G12910: enables, IBA; ISS PMID:11118137
- ARF20 (auxin response factor 20): enables, ISS PMID:11118137
- IAA34 (indole-3-acetic acid inducible 34): enables, ISS PMID:11118137
- RKD2: enables, IEA; ISS PMID:11118137
- GIS: enables, IEA; ISS PMID:11118137
- AT1G31050: enables, IEA; ISS PMID:11118137; ISS PMID:12679534
- AT5G58620: enables, ISS PMID:11118137
- MYB20: enables, IDA PMID:31871072; ISS PMID:11118137
- RAV1: enables, IEA; IBA; ISS PMID:11118137
- PTL (Duplicated homeodomain-like superfamily protein): enables, TAS PMID:15269176; ISS PMID:11118137
- TCP16: enables, IEA; IBA; ISS PMID:11118137
- AT2G37650: enables, IBA; ISS PMID:11118137
- HYH: enables, IEA; ISS PMID:11906833
- PRE1: enables, ISS PMID:12679534
- AT2G14760: enables, IEA; ISS PMID:11118137; ISS PMID:12679534
- CUC1: enables, TAS PMID:16359384; IBA; ISS PMID:11118137
- AT1G32360: enables, ISS PMID:11118137
- NAC047: enables, IBA; ISS PMID:11118137
- IND: enables, IEA; ISS PMID:11118137; ISS PMID:12679534
- AT2G22760: enables, ISS PMID:11118137; ISS PMID:12679534
- IDD16: enables, IDA PMID:24039602; IBA; ISS PMID:11118137
- ATAF2: enables, IDA PMID:22937923; IBA
- AT2G34820: enables, IEA; ISS PMID:11118137; ISS PMID:12679534
- WRKY19: enables, IEA; IBA; ISS PMID:11118137
- WRKY8: enables, IDA PMID:23451802; IEA; IBA; ISS PMID:10785665; 1 more
- HRS1: enables, IDA PMID:25723764; IDA PMID:29622567; IEA; IBA; 1 more
- WRKY75: enables, IEA; IBA; ISS PMID:10785665; ISS PMID:11118137
- NF-YC12 (nuclear factor Y, subunit C12): enables, ISS PMID:11118137
- MYBL2: enables, ISS PMID:11118137
- GATA2: enables, IDA PMID:21145502; ISS PMID:11118137
- AT2G38300: enables, IEA; ISS PMID:11118137
- FIS2 (VEFS-Box of polycomb protein): enables, ISS PMID:11118137
- HSFB3: enables, IEA; IBA; ISS PMID:11118137
- AGL92: enables, ISS PMID:11118137; ISS PMID:12837945
- AT3G46080: enables, ISS PMID:11118137
- NF-YC5: enables, ISS PMID:11118137
- MYC4 (Basic helix-loop-helix (bHLH) DNA-binding family protein): enables, IEA; IBA; ISS PMID:11118137; ISS PMID:12679534
- AT3G12730: enables, IEA; ISS PMID:11118137
- AT5G61470: enables, ISS PMID:11118137
- AT3G13350: enables, ISS PMID:11118137
- WRKY28: enables, IDA PMID:21595875; IEA; IBA; ISS PMID:10785665; 1 more
- AT1G12630: enables, IEA; ISS PMID:11118137
- AT1G28160: enables, TAS PMID:9687012; IEA; IBA; ISS PMID:11118137
- FBH1: enables, IEA; ISS PMID:11118137; ISS PMID:12679534
- NAC050: enables, IDA PMID:24045019; IBA; ISS PMID:11118137
- AT2G40200 (basic helix-loop-helix (bHLH) DNA-binding superfamily protein): enables, IEA; IBA; ISS PMID:11118137; ISS PMID:12679534
- WOX7: enables, IEA; ISS PMID:11118137
- WRKY59: enables, IEA; IBA; ISS PMID:10785665; ISS PMID:11118137
- NAC102: enables, IBA; ISS PMID:11118137
- CES: enables, IBA; ISS PMID:11118137; ISS PMID:12679534
- AT1G11490: enables, ISS PMID:11118137
- TGA7 (bZIP transcription factor family protein): enables, IEA; IBA; ISS PMID:11118137; ISS PMID:11906833
- HEC1: enables, IEA; ISS PMID:11118137; ISS PMID:12679534
- bHLH38: enables, IEA; ISS PMID:11118137; ISS PMID:12679534
- AT5G45580: enables, IEA; ISS PMID:11118137
- HAM1: enables, IBA; ISS PMID:11118137
- AT3G12130: enables, ISS PMID:11118137
- IAA31: enables, ISS PMID:11118137
- AT1G72570: enables, TAS PMID:10948255; IEA; IBA; ISS PMID:11118137
- NF-YC13: enables, ISS PMID:11118137
- AT3G01030: enables, ISS PMID:11118137
- WRKY74: enables, IEA; IBA; ISS PMID:10785665; ISS PMID:11118137
- TCP2: enables, IEA; IBA; ISS PMID:11118137
- AT2G44940: enables, IEA; ISS PMID:11118137
- WRKY60: enables, IEA; IBA; ISS PMID:10785665; ISS PMID:11118137
- TEM1: enables, IEA; IBA; ISS PMID:11118137
- MYB65: enables, TAS PMID:11743113; IBA; ISS PMID:11118137
- AT1G43330: enables, ISS PMID:11118137
- BBX18: enables, ISS PMID:11118137
- MYB57: enables, IEA; ISS PMID:11118137
- TCP1: enables, TAS PMID:12644657; IEA; IBA; ISS PMID:11118137
- NAC066: enables, IBA; ISS PMID:11118137
- AT1G68920 (basic helix-loop-helix (bHLH) DNA-binding superfamily protein): enables, IBA; ISS PMID:11118137; ISS PMID:12679534
- HSI2: enables, ISS PMID:11118137
- AGL95: enables, ISS PMID:12837945
- HMGB6: enables, ISS PMID:11118137
- OZF1: enables, ISS PMID:11118137
- HEC2: enables, IEA; ISS PMID:11118137; ISS PMID:12679534
- AT1G05290: enables, ISS PMID:11118137
- OZF2: enables, ISS PMID:11118137
- AT4G03250: enables, ISS PMID:11118137
- AGL52: enables, ISS PMID:12837945
- AT2G38250: enables, ISS PMID:11118137
- bZIP44: enables, IMP PMID:23461773; IEA; IBA; ISS PMID:11118137; 1 more
- WRKY35 (WRKY DNA-binding protein 35): enables, IEA; IBA; ISS PMID:10785665; ISS PMID:11118137
- AGL24: enables, IEA; ISS PMID:11118137; ISS PMID:12837945
- IAA1: enables, ISS PMID:11118137
- AT5G43540: enables, IBA; ISS PMID:11118137
- DREB2B: enables, IEA; IBA; ISS PMID:11118137
- MYB109: enables, ISS PMID:11118137
- MYB63 (myb domain protein 63): enables, IDA PMID:19122102; IEA; ISS PMID:11118137
- AT4G16750: enables, TAS PMID:7919989; IEA; ISS PMID:11118137
- AT2G33710: enables, IEA; IBA; ISS PMID:11118137
- MYB121: enables, IEA; ISS PMID:11118137
- MYB68: enables, IBA; ISS PMID:11118137
- HAM3: enables, IBA; ISS PMID:11118137
- PAN: enables, IDA PMID:19395639; IEA; IBA; ISS PMID:11118137; 1 more
- AT1G05710: enables, IEA; ISS PMID:12679534
- RSL4: enables, TAS PMID:20139979; IEA; ISS PMID:11118137; ISS PMID:12679534
- bZIP70: enables, IEA; ISS PMID:11118137; ISS PMID:11906833
- bZIP1 (basic leucine-zipper 1): enables, IDA PMID:20080816; IDA PMID:26843062; IEA; IBA; 2 more
- AT5G42910: enables, TAS PMID:10760247; TAS PMID:11019812; IEA; ISS PMID:11118137; 1 more
- AT3G58630: enables, ISS PMID:11118137
- AT4G00200: enables, IDA PMID:39136690; IBA
- GIS2: enables, IEA; ISS PMID:11118137
- MYB53: enables, IDA PMID:32246506; ISS PMID:11118137
- ATML1: enables, ISS PMID:11118137; ISS PMID:8989876
- AGL50: enables, ISS PMID:12837945
- BES1: enables, IDA PMID:15680330; IDA PMID:24981610; IEA; IBA
- AT3G11100: enables, ISS PMID:11118137
- WRKY29: enables, IEA; IBA; ISS PMID:10785665; ISS PMID:11118137
- HB21: enables, IBA; IEA; ISS PMID:11118137
- BLH2: enables, IBA; ISS PMID:11118137
- ASG4: enables, ISS PMID:11118137
- OBP3: enables, IMP PMID:12887587; IEA; IBA; ISS PMID:11118137; 1 more
- AT1G43860: enables, ISS PMID:11118137
- AGL98: enables, ISS PMID:12837945
- SCL13 (SCARECROW-like 13): enables, IBA; ISS PMID:11118137
- SPCH: enables, IEA; ISS PMID:11118137; ISS PMID:12679534
- MYB42: enables, IDA PMID:31871072; ISS PMID:11118137
- HB-8: enables, IEA; ISS PMID:11118137
- ARF8: enables, TAS PMID:10476078; ISS PMID:11118137
- SCL14: enables, IBA; ISS PMID:11118137
- WRKY62: enables, IEA; IBA; ISS PMID:10785665; ISS PMID:11118137
- DEL3: enables, ISS PMID:11118137
- BAM7: enables, IDA PMID:21487098; IBA
- CBF4: enables, IEA; IBA; ISS PMID:11118137
- AT4G27240: enables, ISS PMID:11118137
- YAB5 (plant-specific transcription factor YABBY family protein): enables, ISS PMID:11118137
- ABR1: enables, IEA; IBA; ISS PMID:11118137
- RVE8: enables, ISS PMID:11118137
- AT1G29160: enables, IEA; IBA; ISS PMID:11118137; ISS PMID:12475498
- WRKY7 (WRKY DNA-binding protein 7): enables, IEA; IBA; ISS PMID:10785665; ISS PMID:11118137
- CPL3: enables, ISS PMID:11118137
- AT-HSFA5: enables, IEA; IBA; ISS PMID:11118137
- TLP7: enables, ISS PMID:11118137
- IDD1: enables, IBA; ISS PMID:11118137
- NGA2: enables, IEA; IBA; ISS PMID:11118137
- AGL39: enables, ISS PMID:11118137; ISS PMID:12837945
- AGL97: enables, ISS PMID:11118137; ISS PMID:12837945
- FZF (Zinc finger protein 622): enables, ISS PMID:11118137
- ARF22: enables, ISS PMID:11118137
- RKD5: enables, IEA; ISS PMID:11118137
- AT1G06170: enables, ISS PMID:11118137; ISS PMID:12679534
- SPL2: enables, ISS PMID:11118137
- NIG1: enables, TAS PMID:16962584; IEA; IBA; ISS PMID:11118137; 1 more
- NAM: enables, IDA PMID:12175016; IBA; ISS PMID:11118137
- IAA12: enables, ISS PMID:11118137
- SARD1: enables, IDA PMID:20921422; IDA PMID:23153277; IBA
- AT2G33720: enables, ISS PMID:11118137
- MYB51: enables, ISS PMID:11118137
- AT3G10590: enables, ISS PMID:11118137
- FBH3: enables, IDA PMID:23779086; IEA; ISS PMID:11118137; ISS PMID:12679534
- LZF1: enables, ISS PMID:11118137
- AT4G35610: enables, IBA; ISS PMID:11118137
- AT1G68240: enables, IBA; ISS PMID:12679534
- AT1G26590: enables, ISS PMID:11118137
- NTL9: enables, IDA PMID:17947243; IBA; ISS PMID:11118137
- RLT2: enables, ISS PMID:11118137
- NAC060: enables, IBA; ISS PMID:11118137
- APRR4: enables, IBA; ISS PMID:11118137
- WRKY54: enables, IMP PMID:17096590; IEA; IBA; ISS PMID:10785665; 1 more
- ATHB-15: enables, TAS PMID:11402194; IEA; ISS PMID:11118137
- MYB100: enables, IEA; ISS PMID:11118137
- ATS: enables, IBA; ISS PMID:11118137
- NGA4: enables, IEA; IBA; ISS PMID:11118137
- ESE3: enables, TAS PMID:9687012; IEA; IBA; ISS PMID:11118137
- PHV: enables, IEA; ISS PMID:11118137
- DAG1 (Dof-type zinc finger DNA-binding family protein): enables, IEA; IBA; ISS PMID:11118137; ISS PMID:12475498
- LAS: enables, IBA; ISS PMID:11118137
- MYB50: enables, ISS PMID:11118137
- NAC084: enables, IBA; ISS PMID:11118137
- TDR1: enables, TAS PMID:9687012; IEA; IBA; ISS PMID:11118137
- CZF1: enables, ISS PMID:11118137
- MYB3R2: enables, ISS PMID:11118137
- AT4G36590: enables, ISS PMID:11118137; ISS PMID:12837945
- AT1G60380: enables, ISS PMID:11118137
- BEL1: enables, IBA; ISS PMID:11118137
- AT4G08250: enables, IBA; ISS PMID:11118137
- AGL53: enables, ISS PMID:12837945
- TOE2: enables, IEA; IBA; ISS PMID:11118137
- GAI (GRAS family transcription factor family protein): enables, TAS PMID:10421366; IBA; ISS PMID:11118137; ISS PMID:11487693; 1 more
- NPH4: enables, ISS PMID:11118137
- MYB67: enables, ISS PMID:11118137
- SPL: enables, IMP PMID:19726570; IEA; IBA; ISS PMID:10465788
- MYB92: enables, IDA PMID:32246506; IPI with BCCP2 PMID:32246506; ISS PMID:11118137
- AT1G64625: enables, IEA; ISS PMID:12679534
- AT4G24060 (Dof-type zinc finger DNA-binding family protein): enables, IEA; IBA; ISS PMID:11118137; ISS PMID:12475498
- AGL90 (AGAMOUS-like 90): enables, ISS PMID:11118137; ISS PMID:12837945
- AMS: enables, IBA; ISS PMID:11118137; ISS PMID:12679534
- AT1G63100 (GRAS family transcription factor): enables, IBA; ISS PMID:11118137
- AT3G10760: enables, IEA; IBA; ISS PMID:11118137
- NAC082: enables, IBA; ISS PMID:11118137
- ANT (Integrase-type DNA-binding superfamily protein): enables, TAS PMID:10948255; IEA; IBA; ISS PMID:11118137
- KAN: enables, IBA; ISS PMID:11118137; ISS PMID:11395775
- STK: enables, IDA PMID:20581305; IMP PMID:34849721; IEA; ISS PMID:11118137; 2 more
- NAC097: enables, IBA; ISS PMID:11118137
- AT1G76580: enables, ISS PMID:11118137
- UGLYAH: enables, ISS PMID:11118137
- TCP24: enables, IEA; IBA; ISS PMID:11118137
- NAC101: enables, IDA PMID:17890373; IMP PMID:19808805; IDA PMID:20488898; IDA PMID:20952636; 2 more
- FAR1: enables, IDA PMID:18033885
- GOA: enables, IEA; ISS PMID:11118137; ISS PMID:12837945
- AT5G66940: enables, IDA PMID:25572919; IEA; IBA; ISS PMID:11118137; 1 more
- PTF1: enables, IEA; IBA; ISS PMID:11118137
- AT4G39780: enables, IEA; ISS PMID:11118137
- HDG10: enables, ISS PMID:11118137
- HMGB1: enables, ISS PMID:11118137
- AT5G07160: enables, IEA; ISS PMID:11906833
- BZS1 (B-box zinc finger family protein): enables, ISS PMID:11118137
- AT1G30670: enables, IEA; ISS PMID:11118137; ISS PMID:12679534
- AT5G37420: enables, ISS PMID:12837945
- JKD: enables, IDA PMID:24821766; IDA PMID:26494755; IBA; ISS PMID:11118137
- IDD5: enables, IDA PMID:24821766; IBA; ISS PMID:11118137
- AT5G12850 (CCCH-type zinc finger protein with ARM repeat domain-containing protein): enables, ISS PMID:11118137
- SNZ: enables, TAS PMID:7919989; IEA; IBA; ISS PMID:11118137
- MYB26: enables, ISS PMID:11118137
- STO: enables, ISS PMID:11118137
- WRKY43: enables, IEA; IBA; ISS PMID:10785665; ISS PMID:11118137
- AT1G63490: enables, ISS PMID:11118137
- GNC: enables, ISS PMID:11118137
- AT1G17310: enables, ISS PMID:11118137; ISS PMID:12837945
- NAC2: enables, IBA; ISS PMID:11118137
- WRKY32: enables, IEA; IBA; ISS PMID:10785665; ISS PMID:11118137
- AT2G45120: enables, ISS PMID:11118137
- FD: enables, IEA; ISS PMID:11118137; ISS PMID:11906833
- GBF4: enables, IEA; ISS PMID:11118137; ISS PMID:11906833
- WRKY6: enables, IMP PMID:19934380; IEA; IBA; ISS PMID:10785665; 1 more
- AT5G67010: enables, IEA; IBA; ISS PMID:11118137
- MYR1: enables, IEA; ISS PMID:11118137
- AT5G08520: enables, IDA PMID:26243618; IBA; ISS PMID:11118137
- AGL6 (AGAMOUS-like 6): enables, IEA; ISS PMID:11118137; ISS PMID:12837945; ISS PMID:1672119
- GATA5: enables, ISS PMID:11118137
- HFR1 (basic helix-loop-helix (bHLH) DNA-binding superfamily protein): enables, IBA; ISS PMID:11118137; ISS PMID:12679534
- FLP: enables, IDA PMID:20675570; IEA; ISS PMID:11118137
- ABS2 (AP2/B3-like transcriptional factor family protein): enables, IEA; IBA; ISS PMID:11118137
- AT1G19490: enables, IEA; ISS PMID:11118137; ISS PMID:11906833
- TGA10: enables, IEA; IBA; ISS PMID:11906833
- BBX31: enables, ISS PMID:11118137
- ARF19: enables, ISS PMID:11118137
- NF-YC11: enables, ISS PMID:11118137
- ASIL1: enables, ISS PMID:11118137
- HB16: enables, IEA; ISS PMID:11118137
- TMO6: enables, IEA; IBA; ISS PMID:11118137; ISS PMID:12475498
- ATAUX2-11: enables, ISS PMID:11118137
- AT3G56770: enables, IEA; IBA; ISS PMID:11118137; ISS PMID:12679534
- AT1G72010: enables, IEA; IBA; ISS PMID:11118137
- WRKY27: enables, IEA; IBA; ISS PMID:10785665; ISS PMID:11118137
- RAP2.10 (uncharacterized protein): enables, TAS PMID:9192694; IEA; ISS PMID:11118137
- HY5: enables, TAS PMID:11019812; IEA; ISS PMID:11118137; ISS PMID:11906833
- HB6: enables, TAS PMID:12065416; IEA; ISS PMID:11118137
- AT2G41130: enables, IDA PMID:25978450; IEA; IBA; ISS PMID:11118137; 1 more
- BNQ3: enables, ISS PMID:12679534
- HSF1: enables, EXP PMID:26714171; IEA; IBA; ISS PMID:11118137
- CRF12: enables, IEA; IBA; ISS PMID:11118137
- AT1G10585 (basic helix-loop-helix (bHLH) DNA-binding superfamily protein): enables, IEA; ISS PMID:11118137
- HUA2: enables, ISS PMID:10198637
- HCA2: enables, TAS PMID:19915089; IEA; IBA; ISS PMID:11118137; 1 more
- ABF2: enables, IEA; ISS PMID:11906833
- TT8: enables, ISS PMID:11118137; ISS PMID:12679534
- AT5G48560: enables, IBA; ISS PMID:11118137; ISS PMID:12679534
- AT1G28310: enables, IEA; IBA; ISS PMID:11118137; ISS PMID:12475498
- LCL1 (LHY/CCA1-like 1): enables, ISS PMID:11118137
- BLH3: enables, IBA; ISS PMID:11118137
- BBX27: enables, ISS PMID:11118137
- WRKY39: enables, IEA; IBA; ISS PMID:10785665; ISS PMID:11118137
- APRR2: enables, IEA; IBA; ISS PMID:11118137
- KNAT2: enables, IBA; ISS PMID:11118137; ISS PMID:7866029
- NF-YA2: enables, IEA; ISS PMID:11118137
- HMGB3: enables, ISS PMID:11118137
- AT5G64220: enables, IDA PMID:25627216
- TOE3: enables, TAS PMID:7919989; IEA; IBA; ISS PMID:11118137
- KNAT4 (homeobox protein knotted-1-like 4): enables, IBA; ISS PMID:11118137
- AT1G14580: enables, IDA PMID:26494755; IBA; ISS PMID:11118137
- OBP2: enables, IEA; IBA; ISS PMID:11118137; ISS PMID:12475498
- AT1G19000: enables, IBA; ISS PMID:11118137
- PHE1: enables, ISS PMID:11118137; ISS PMID:12815071; ISS PMID:12837945
- MYB11: enables, ISS PMID:11118137
- HSFA8: enables, IEA; IBA; ISS PMID:11118137
- AGL104: enables, ISS PMID:11118137; ISS PMID:12837945
- NAC010: enables, IEA; ISS PMID:11118137
- AT4G31270: enables, ISS PMID:11118137
- AT1G71450: enables, IEA; ISS PMID:11118137
- ARF2: enables, IDA PMID:27895227; ISS PMID:11118137
- BZIP28: enables, IEA; ISS PMID:11118137; ISS PMID:11906833
- MYB93: enables, IDA PMID:32246506; ISS PMID:11118137
- SPL3: enables, TAS PMID:9301089; IEA; ISS PMID:11118137; ISS PMID:9301089
- AT4G13620: enables, IEA; ISS PMID:11118137
- AT2G29060: enables, IBA; ISS PMID:11118137
- BLH5: enables, IBA; ISS PMID:11118137
- APL: enables, IEA; ISS PMID:11118137
- MYB111: enables, ISS PMID:11118137
- AGL14: enables, IDA PMID:24121311; IEA; ISS PMID:11118137; ISS PMID:12837945
- GBF2: enables, IEA; ISS PMID:11118137; ISS PMID:11906833; ISS PMID:1373374
- STOP1: enables, IDA PMID:25627216; IBA; ISS PMID:11118137
- HDG2: enables, ISS PMID:11118137
- MYB14: enables, IDA PMID:24415840; ISS PMID:11118137
- AT1G01250: enables, IEA; ISS PMID:11118137
- BLH11: enables, IBA; ISS PMID:11118137
- AT1G49010 (Duplicated homeodomain-like superfamily protein): enables, IPI with CYP711A1 PMID:37608548; IBA; ISS PMID:11118137
- COL1: enables, ISS PMID:11118137
- NAC067: enables, IBA; ISS PMID:11118137
- PAT1: enables, IBA; ISS PMID:11118137
- NAC094 (NAC domain containing protein 94): enables, IBA; ISS PMID:11118137
- BEL10: enables, IBA; ISS PMID:11118137
- AT2G46810: enables, IEA; ISS PMID:11118137; ISS PMID:12679534
- BT2: contributes to, IMP PMID:17220202
- FLC: enables, TAS PMID:10716723; IDA PMID:16600915; IEA; ISS PMID:11118137; 1 more
- WRKY47: enables, IEA; IBA; ISS PMID:10785665; ISS PMID:11118137
- AFO: enables, ISS PMID:11118137
- NAC041: enables, IDA PMID:24243147; IBA; ISS PMID:11118137
- BBX13: enables, ISS PMID:11118137
- TGA9: enables, IEA; IBA; ISS PMID:11906833
- TCX2: enables, IEA; ISS PMID:11118137
- AT1G71520: enables, IEA; ISS PMID:11118137
- AT1G10120: enables, IBA; ISS PMID:11118137; ISS PMID:12679534
- HSFA9: enables, IEA; IBA; ISS PMID:11118137
- MYB3: enables, ISS PMID:11118137
- AT2G43140 (basic helix-loop-helix (bHLH) DNA-binding superfamily protein): enables, IEA; ISS PMID:11118137; ISS PMID:12679534
- AT5G16470: enables, ISS PMID:11118137
- DOF4.7 (DNA binding with one finger 4.7): enables, IEA; IBA; ISS PMID:11118137; ISS PMID:12475498
- PIF3 (phytochrome interacting factor 3): enables, IDA PMID:31732705; IEA; IBA; ISS PMID:11118137; 1 more
- MYB102 (MYB-like 102): enables, ISS PMID:11118137
- NAC052: enables, IDA PMID:24045019; IBA; ISS PMID:11118137
- SHI: enables, TAS PMID:10368174; IEA
- ORA47: enables, IEA; ISS PMID:11118137
- LHW: enables, IEA; ISS PMID:11118137; ISS PMID:12679534
- AT5G58900: enables, ISS PMID:11118137
- CRF9: enables, IEA; IBA; ISS PMID:11118137
- AT5G54360: enables, IEA; ISS PMID:11118137
- AGL93: enables, ISS PMID:12837945
- NAC003: enables, IBA; ISS PMID:11118137
- AT5G55690: enables, ISS PMID:11118137; ISS PMID:12837945
- HB33: enables, IDA PMID:21059647; IBA
- PDF2: enables, ISS PMID:11118137
- DOT5: enables, IEA; ISS PMID:11118137
- BHLH32: enables, IEA; IBA; ISS PMID:11118137; ISS PMID:12679534
- MYB55: enables, ISS PMID:11118137
- EIL1: enables, TAS PMID:12606727; TAS PMID:9215635; IEA; IBA; 1 more
- RR20: enables, IEA; IBA; ISS PMID:11118137
- AT2G28200: enables, ISS PMID:11118137
- RRS1 (Disease resistance protein (TIR-NBS-LRR class)): enables, IEA; ISS PMID:10785665; ISS PMID:11118137
- MYB29: enables, IDA PMID:28167700; ISS PMID:11118137
- NAC070: enables, IBA; ISS PMID:11118137

Identifier: GO:0003700
Synonyms: DNA binding transcription factor activity; gene-specific transcription factor activity; sequence-specific DNA binding transcription factor activity
Parent terms: is a transcription regulator activity
Child terms with annotated genes: DNA-binding transcription factor activity, RNA polymerase II-specific (311); DNA-binding transcription activator activity (92); DNA-binding transcription repressor activity (30); sigma factor activity (7)
